Gene list: pancreas induction
Species: Danio rerio
Database: FishEnrichr library Phenotype GeneRIF Predicted zscore
Set type: genes predicted for the term from their co-expression with genes already linked to it

Genes (64):
sec31a, ewsr1a, pax6b, rpl22, lfng, slc17a8, mmp14a, dlx3b, met, jupa, znf503, ackr3b, col4a5, nog1, serpinh1b, rab11a, smo, bmp2a, rpl36, ephb4b, tmc2a, sdc2, s100s, creb3l2, cd2ap,
ajuba, col18a1a, rpl22l1, col1a1a, gpc4, foxa2, gdf6a, ifitm5, myo1b, rbm24a, bmper, col1a1b, pcsk5a, plod1a, angptl2b, pax9, fzd7a, tbx2b, cdon, otol1a, rps19, wnt5b, gli2a, arf1, dlc,
sox21a, sparc, dld, ism1, col10a1a, yap1, kremen1, net1, enc3, ybx1, rpl5a, lamb1a, wls, naca
